# TCF24 (transcription factor 24)

Organism: Homo sapiens
Source: ChEA3, GTEx co-expression library
Content: the 300 genes whose expression follows the factor's most closely across GTEx samples

Co-expressed genes (300):
TECRL, RD3L, TNNI3K, FITM2, MYOZ2, SLC41A1, RYR2, NPY6RP, KLHL7, KLHL31, HRC, HSPB3, CKMT2, PKP2, SLC25A4, NDUFAB1, ADPRHL1, MYBPC3, NEBL, MYLK3, CCDC141, NTMT2, SDHA, PDHA1, FHOD3,
SMYD2, TNNT2, ATP5PO, MYOM2, LRRC10, ATP5PF, GJA3, FABP3, LINC02517, POPDC2, EIF1B, COX5A, NDUFA1, NKX2-5, LINC02502, COX7B, CDH2, CPT1B, CASQ2, NAV2-AS2, LSMEM2, MYL3, SLC8A1, LINC00881, HADHB,
NDUFA8, SCN5A, LDB3, ATP5F1C, MLYCD, UQCRC1, LAPTM4B, MTIF3, ATP5MC3, GOT1, ACO2, TMEM182, MAPKAPK3, CDIN1, DAND5, ATP5F1A, FHL2, LINC01186, SGCG, NDUFB3, UQCRB, TNNI3, CISTR, DCUN1D2, NDUFB6,
OGDH, MFN2, MDH1, ETFDH, NDUFS1, MYH7B, HHATL, ATP5PB, CYCS, LIN9, SMPX, TIMMDC1, NDUFB5, HSPB7, TIMM21, PTDSS1, LINC01505, NDUFA6, UQCRC2, RBM20, MPC1, SLC4A3, IDI2-AS1, MYOM1, SRL,
PPP1R1C, MRPS23, NDUFS6, NNT, PLN, FBXO40, ITGB1BP2, KGD4, NDUFB4, TENM2, PDE1C, TCAP, LINC01128, NDUFC1, GOT2, COQ10A, UQCRH, LINC01460, NDUFV1, DECR1, IMMT, ATP5MC1, CSRP3, ATP5F1B, PXDNL,
WDR31, DGLUCY, UQCRFS1, ATP5PD, BZW2, ALPK2, USP28, NDUFA13, COX6B1, TMEM116, NDUFA12, CYC1, NDUFB10, DDO, DLAT, FGF12, NDUFA9, CORIN, ATP2A2, COX7A1, MYOM3, COQ9, COX7C, LINC01844, CHCHD10,
PPM1K, SDHB, NDUFB1, DLD, COX5B, SMYD1, AIFM1, ATP5MG, IGSF5, MTUS2, TNNC1, COX6C, ECSIT, PDHB, ASB11, COXFA4, TMEM178B, NDUFB2, S100A1, FH, KRABD2, UQCC2, SLC25A30, NOAZFP, SYNPO2L,
PLCXD3, MT1HL1, BCO2, CS, UNC45B, SLC25A3, RILPL1, NALF2, SMCO1, SMIM30, UQCR10, UQCRQ, ACTN2, PCARE, MAPDA, MRPS9, SRGAP3-AS4, PPP2R3B, NDUFV3, COX6A2, PDHX, ACTC1, DMAC2, NDUFS2, IDH3A,
NDUFA10, ATP5MK, UQCR11, ATP5MF, B3GALT2, PDLIM5, GPD1L, FILIP1, LMOD2, UQCRHL, PTGR2, NDUFV2, SUCLG1, ATP5ME, GATB, LARGE1, IDH2, NDUFS5, APOO, COQ3, FSD2, CLGN, LINC01151, MRPS7, NDUFS7,
MRPL35, MSRB2, CISD1, ECH1, EXOG, SLC25A11, PLPP7, TMEM126A, AK1, ATP5MJ, NDUFS8, MYL2, ASB15, OXCT1, ARMH3, PRKAA2, FUNDC2, LDHB, COPS5, TMEM143, LINC01545, DSCAS, FITM1, HADHA, NDUFB9,
COX8A, NMRK2, MLIP, PPIL1, GATA4, TBX20, PRADC1, LRRC14B, MB, HSDL2, SNRPC, RNF207, COX4I1, PEBP4, GHITM, SIRT5, ACADM, ADRB1, TIMM8B, HCN4, SLC16A12-AS1, TMEM67, CSDC2, FASTKD1, HAX1,
PRKACA, GATD3, TMEM65, MDH2, COX10, MCRS1, MYH7, NHLRC2, OPA3, MTFR1L, IDH3B, MRPL16, LRRFIP2, COX17, LRRC49, SPAG7, PDE4DIP, NDUFA3, PTP4A3, NDUFB7, VDAC3, ZNF106, ATPAF1, NIPSNAP2, RTN4IP1
